regulation of branching involved in salivary gland morphogenesis by epithelial-mesenchymal signaling (GO:0060683)
Homo sapiens, miEAA, GO Annotations indirect mature

microRNAs (14):
hsa-let-7d-5p, hsa-miR-130b-5p, hsa-miR-203a-5p, hsa-miR-221-3p, hsa-miR-29b-3p, hsa-miR-4753-3p, hsa-miR-4768-5p, hsa-miR-514a-3p, hsa-miR-514b-3p, hsa-miR-6809-3p, hsa-miR-6817-3p, hsa-miR-6833-3p, hsa-miR-6873-3p, hsa-miR-7110-3p
